# regulation of protein localization to plasma membrane

Organism: Drosophila melanogaster
Source: Gene Ontology annotations
Aspect: biological process
Evidence codes: IBA biological aspect of ancestor

Any process that modulates the frequency, rate or extent of protein localization to plasma membrane.

Genes annotated directly (1):
- CaMKII (Calcium/calmodulin-dependent protein kinase II): involved in, IBA

Further genes annotated to more specific terms (9):
Sumo, Apt1, smo, Herc4, CG6567, Klp61F, Crag, Stacl, Rab11

Identifier: GO:1903076
Synonyms: regulation of protein localization in plasma membrane
Parent terms: is a regulation of protein localization to cell periphery; is a regulation of protein localization to membrane
Regulates: regulates protein localization to plasma membrane
Child terms with annotated genes: regulation of Golgi to plasma membrane protein transport (5); negative regulation of protein localization to plasma membrane (2); positive regulation of protein localization to plasma membrane (7)
